# endothelial tube lumen extension involved in blood vessel lumen ensheathment

Organism: Danio rerio
Source: ZFIN single-gene phenotypes, by affected structure or process
Aspect: biological process

Any endothelial tube lumen extension that is involved in blood vessel lumen ensheathment.

Genes whose perturbation gives this phenotype (1):
- cdh5 (cadherin 5): (disrupted) cdh5<ubs8/ubs8>; s843Tg ZDB-PUB-130624-1

Identifier: GO:1902355
Parent terms: is a endothelial tube lumen extension; part of blood vessel lumen ensheathment
